Organism: Mus musculus
Source: MSigDB 2026.2.Mm, GO biological process

Members (156):
Abcd1, Actn3, Adcy10, Adra1b, Ak4, Akt1, Akt2, Aldob, Apoc3, App, Arl2, Arnt, Atp7a, C1qtnf2, Cavin3, Cbfa2t3, Ccnb1, Cd36, Cdk1, Chchd2, Chchd4, Cisd1, Cxxc5, Ddit4, Dnajc15,
Dyrk2, Eif6, Enpp1, Ep300, Epm2aip1, Esrrb, Etfrf1, Fbp1, Flcn, Fmc1, Gapdhs, Gck, Gfpt1, Git1, Gm45837, Gm58354, Gpd1, Grb10, Gsk3b, Hdac4, Hif1a, Hmgb1, Hsd11b1, Htr2a, Ide,
Ier3, Ifnar1, Ifng, Ifnlr1, Igf1, Igf2, Il10rb, Il3, Il4, Inpp5k, Ins1, Ins2, Insr, Irs1, Irs2, Iscu, Jmjd8, Khk, Macroh2a1, Mfn2, Mir1a-1, Mir1a-2, Mlst8, Mlxipl, Mtch2,
Mtor, Myc, Myog, Ncor1, Ndufa4l2, Nkx1-1, Nop53, Nupr1, Oas1a, Oas1c, Oas1d, Oas1e, Oas1f, Oas1h, Ogt, Opn3, P2rx7, Park7, Pask, Pfkfb1, Phka1, Phkb, Phkg2, Pik3ca, Pink1,
Pnpt1, Pomc, Ppara, Ppargc1a, Ppif, Ppp1ca, Ppp1cb, Ppp1r3a, Ppp1r3b, Ppp1r3c, Ppp1r3d, Ppp1r3e, Ppp1r3f, Ppp1r3g, Ppp2ca, Prdm16, Prelid1, Prkaa1, Prkaa2, Prkaca, Prkag1, Prkag2, Prkag3, Prxl2c, Psen1,
Pth, Rbpj, Rhoa, Rptor, Shmt2, Sirt3, Sirt6, Slc25a12, Slc25a23, Slc25a33, Slc2a6, Slc4a1, Slc4a4, Sorbs1, Src, Stard7, Stat3, Tefm, Tigar, Tmem135, Tnf, Trap1, Trex1, Trim63, Trp53,
Trpv4, Uchl1, Uqcc2, Vcp, Zbtb20, Zbtb7a

Gene set: GOBP_REGULATION_OF_GENERATION_OF_PRECURSOR_METABOLITES_AND_ENERGY
regulation of generation of precursor metabolites and energy
Exact source: GO:0043467
